# spinocerebellar ataxia 11

Organism: Drosophila melanogaster
Source: Alliance of Genome Resources disease annotations
Evidence codes: IEA electronic annotation

An autosomal dominant cerebellar ataxia that is characterized by ataxia, nystagmus, pyramidal abnormalities and peripheral neuropathy, has material basis in mutation in the TTBK2 gene.

Associated genes (1):
- Asator (asator): implicated via orthology, IEA based on TTBK2 (Hsa)

Identifier: DOID:0050961
Synonyms: SCA11; spinocerebellar ataxia type 11; TTBK2-related condition
Parent terms: is a autosomal dominant cerebellar ataxia
